vitamin transmembrane transport
Saccharomyces cerevisiae S288C, Gene Ontology annotations

The process in which a vitamin is transported across a membrane. A vitamin is one of a number of unrelated organic substances that occur in many foods in small amounts and that are necessary in trace amounts for the normal metabolic functioning of the body.

Identifier: GO:0035461
Synonyms: vitamin membrane transport
Parent terms: is a vitamin transport; is a transmembrane transport
Child terms with annotated genes: pantothenate transmembrane transport (1); thiamine transmembrane transport (2)
Aspect: biological process
Evidence codes: IEA electronic annotation

Genes annotated directly (1):
- TPN1 (Tpn1p): involved in, IEA

Further genes annotated to more specific terms (3):
FEN2, THI7, TPC1
